# Poly(A)+ mRNA Export From Nucleus (GO:0016973)

Organism: Homo sapiens
Source: Enrichr library GO Biological Process 2026
Set type: genes annotated to a Gene Ontology biological process
Resource: http://www.geneontology.org/

Genes (23):
THOC2, ZC3H11C, NXF3, NXF1, ZC3H11D, NXT2, NUP133, SARNP, MCM3AP, DDX25, ZC3H11A, PCID2, ENY2, ZC3H11B, NXT1, GLE1, NUP93, IWS1, PABPN1, POLDIP3, DDX19A, DDX19B, NXF2
